Disease: prostate calculus
Species: Drosophila melanogaster
Database: Alliance of Genome Resources disease annotations
Identifier: DOID:13689
Synonyms: calculus of prostate; prostatic lithiasis; prostatic stone; stone of prostate
Parent terms: is a prostate disease; is a lower urinary tract calculus
Evidence codes: IEA electronic annotation

Associated genes (1):
- Tsf2 (Transferrin 2): marker via orthology, IEA based on LTF (Hsa)
